GO term: lipid droplet organization
Species: Sus scrofa
Database: Gene Ontology annotations
Description: A process that is carried out at the cellular level which results in the assembly, arrangement of constituent parts, or disassembly of a lipid particle.
Identifier: GO:0034389
Synonyms: adiposome organization; lipid body organization; lipid particle organisation; lipid particle organization
Parent terms: is a organelle organization
Child terms with annotated genes: lipid droplet formation (13); lipid droplet fusion (4); lipid droplet disassembly (5)
Aspect: biological process
Evidence codes: IBA biological aspect of ancestor; IEA electronic annotation; ISS sequence or structural similarity

Genes annotated directly (5):
- LDAH (lipid droplet associated hydrolase): involved in, IBA
- RAB18 (RAB18, member RAS oncogene family): involved in, IBA
- FITM2 (fat storage inducing transmembrane protein 2): involved in, IEA; ISS
- PNPLA2 (patatin like phospholipase domain containing 2): involved in, IBA; IEA
- BSCL2 (BSCL2 lipid droplet biogenesis associated, seipin): involved in, IBA; IEA

Genes annotated directly: involved in, IEA (7):
AUP1 CIDEC FITM1 PNPLA3 PPIA PPID TSPO2

Further genes annotated to more specific terms (15):
ADIG, CDS1, CDS2, CIDEA, CIDEB, DAB2IP, MOSPD2, PISD, PLIN2, PLIN3, PRKAA1, PRKAA2, RAB40C, SMIM22, ZFYVE1
